Organism: Homo sapiens
Source: Probes & Drugs

Targets (4):
- ADORA1 (adenosine A1 receptor): biochemical pActivity 7.9; cellular pActivity 7.89
- ADORA2A (adenosine A2a receptor): biochemical pActivity 6.8
- ADORA2B (adenosine A2b receptor): biochemical pActivity 6.8
- ADORA3 (adenosine A3 receptor): biochemical pActivity 6.62; cellular pActivity 8.68

Compound: N6-(2-Phenylethyl)adenosine
